# GO0005525 gtp binding

Organism: Mus musculus
Source: miEAA, miRWalk GO mature

microRNAs (38):
mmu-miR-26a-5p, mmu-miR-541-5p, mmu-miR-1a-3p, mmu-miR-133a-5p, mmu-miR-324-3p, mmu-miR-9-5p, mmu-miR-223-3p, mmu-miR-133a-3p, mmu-miR-340-5p, mmu-miR-34b-5p, mmu-miR-205-5p, mmu-miR-195a-5p, mmu-miR-425-5p, mmu-miR-136-5p, mmu-miR-124-3p, mmu-miR-451a, mmu-miR-30e-5p, mmu-miR-125b-5p, mmu-miR-181b-5p, mmu-miR-16-5p, mmu-miR-362-5p, mmu-miR-322-5p, mmu-miR-17-5p, mmu-miR-19b-3p, mmu-miR-7b-5p,
mmu-let-7b-5p, mmu-miR-758-3p, mmu-miR-190a-5p, mmu-mir-137, mmu-miR-181a-5p, mmu-miR-134-5p, mmu-miR-155-5p, mmu-miR-24-3p, mmu-miR-15b-5p, mmu-miR-301b-3p, mmu-miR-297a-5p, mmu-miR-15a-5p, mmu-miR-149-5p
